# naphthalene

Organism: Homo sapiens
Source: Harmonizome dataset CTD Gene-Chemical Interactions
Set type: chemical
Association: gene-chemical associations by manual literature curation
Measurement: association by literature curation

An aromatic hydrocarbon comprising two fused benzene rings. It occurs in the essential oils of numerous plant species e.g. magnolia. (Chemical Entities of Biological Interest Ontology, CHEBI_16482)

Genes (109):
EIF4E PKM AR SOX17 VAT1 PRDX1 WDR1 SYP UCHL1 EGFR POR CCT2 FOXA2 SPINK5 HMGB1 CDKN1B ALDH2 NQO1 GSTM1 FGF7 CXCL8 ASCL1 CRYAA CYCS EHD1
PDIA3 IL4 CYP2S1 PRDX2 CLDN10 ACTR1B BCL2 CCT5 TFF1 LASP1 NGF VCL ACO2 ACTA1 TUBB4A AHR GCLC FOS FOXJ1 TNF PRDX6 EHD4 MC4R MC5R TPM1
EEF2 TTR SEC14L3 MC3R HMOX1 SDHA TFF2 AGER JUN ALB ACTB RANGAP1 TNC PTS SCGB1A1 CASP9 EPHX1 TUBA1A CYB5A KRT10 HSPB1 GSTA3 HSPA5 ABCB1 EZR
SELENBP1 RDX VCP A2M LDHB RPLP0 DPYSL2 ATP5F1B CYP1A2 KRT16 RPSA RPS27A MSN LMNA ANXA5 GSTM2 CYP1B1 SOX2 ALDH1A1 SERPINA1 CFTR CAP1 MC1R P4HB TP53
GCGR FOXA1 S100A8 RAF1 GSTP1 PURA KRT19 NOS3 ATP5F1A

Link: http://ctdbase.org/detail.go?type=chem&acc=C031721
